GNB4
Homo sapiens, Enrichr library BioPlex 2017

Set type: proteins that physically interact with the named protein or belong to its complex
Resource: http://bioplex.hms.harvard.edu/

Genes (21):
- PLEKHG5 (pleckstrin homology and RhoGEF domain containing G5)
- GALK2 (galactokinase 2)
- GNAS (GNAS complex locus)
- GNAI2 (G protein subunit alpha i2)
- GPR161 (G protein-coupled receptor 161)
- PACC1 (proton activated chloride channel 1)
- GNG3 (G protein subunit gamma 3)
- KCND2 (potassium voltage-gated channel subfamily D member 2)
- HOXB5 (homeobox B5)
- SERHL2 (serine hydrolase like 2)
- FZD10 (frizzled class receptor 10)
- KCNJ5 (potassium inwardly rectifying channel subfamily J member 5)
- CYP2S1 (cytochrome P450 family 2 subfamily S member 1)
- NTRK3 (neurotrophic receptor tyrosine kinase 3)
- GNG4 (G protein subunit gamma 4)
- SDC1 (syndecan 1)
- GNAI1 (G protein subunit alpha i1)
- RSBN1 (round spermatid basic protein 1)
- TFAP4 (transcription factor AP-4)
- GNAI3 (G protein subunit alpha i3)
- GJB7 (gap junction protein beta 7)
